GO term: localization within membrane
Species: Danio rerio
Database: Gene Ontology annotations
Description: Any process in which a substance or cellular entity, such as a protein complex or organelle, is transported to, and/or maintained in, a specific location within a membrane.
Identifier: GO:0051668
Synonyms: establishment and maintenance of localization in membrane; establishment and maintenance of position in membrane; localisation within membrane; localization to membrane
Parent terms: is a cellular localization
Child terms with annotated genes: membrane raft localization (1); protein localization to membrane (81); establishment of protein localization to membrane (75); vesicle-mediated transport to the plasma membrane (57); receptor diffusion trapping (7)
Aspect: biological process
Evidence codes: IEA electronic annotation

Genes annotated directly (1):
- sec16a (SEC16 homolog A, endoplasmic reticulum export factor): involved in, IEA

Further genes annotated to more specific terms (179):
atp13a1, ncln, vps37ba, get3, zdhhc7, rab11fip4b, phaf1, llgl2, ttc7b, nmt2, flot1a, arfrp1, rab34b, clstn1, efr3ba, atp6ap1b, prepl, ptpn23a, dennd1c, washc1, arfgef2, flot2a, si:dkey-82o10.4, ccdc93, rilpl1,
agrn, emc3, micall2b, exoc6, emc6, zdhhc23b, dlg1b, tm9sf4, ank3b, lrrc7, neto1l, stxbp5a, neto2a, lrrc4.1, atad1a, srp72, zdhhc18a, hycc1, tram1, bbip1, naca, srpra, golph3b, ank2a, llgl1,
lmtk2, cacng8b, eipr1, emc2, dlg2, vps37d, rab14l, rab44, nherf1b, zdhhc21, rab11fip4a, nsfa, snx17, tspan33b, cacng8a, cep19, prkci, atad1b, si:dkey-228d14.5, dlg4b, cacng4b, cacng2b, vps35, srp54, rab11a,
cox18, vamp7, rab3gap2, ankrd13c, zdhhc24, fcho2, ank2b, mmgt1, zfyve27, emc10, ubl4a, pkp2, blzf1, zdhhc18b, bag6l, arl13b, sgtb, emc4, golga7bb, rab13, dlg1a, sptbn4b, efr3bb, rilpl2, magi2a,
oxa1l, ehd3, zdhhc3a, chrna1, dennd1a, arl5a, gphna, zdhhc2, snx27a, vps35l, gphnb, tm9sf5, erbin, sys1, bcs1l, mrap2b, zdhhc20a, trarg1a, ccdc22, nomo, gga1, sec61a1b, tspan33a, ehbp1, pals1a,
ptpn23b, cacng7a, tmco1, zmp:0000000755, grip1, rab11fip3, zdhhc9, get1, nup54, zdhhc11, ehd2a, shisa7a, tmem147, pacs2, cacng3b, shisa7b, sptbn1, zdhhc1, sec61g, zdhhc12b, gga3b, smo, vps29, vps50, hps6,
zdhhc12a, exoc4, nherf2, snx30, wdr19, snx7, stxbp5l, vps51, ank3a, pdzk1, mrap2a, lrrc4.2, scrib, yjefn3, arl13a, mtx3, rab41, emc7b, ovol1a, ccdc47, exoc6b, neto2b, cacng5a, zdhhc6, nacad,
exoc1, get4, vps52, camlg
